# AAGUGCA

Organism: Rattus norvegicus
Source: miEAA, miRBase Seed family mature

microRNAs (1):
rno-miR-291b
